Disease: syndromic X-linked intellectual disability
Species: Homo sapiens
Database: Rat Genome Database disease ontology annotations
Description: A syndromic intellectual disability characterized by an X-linked inheritance pattern.
Identifier: DOID:0060309
Synonyms: syndromic X-linked mental retardation
Parent terms: is a syndromic intellectual disability; is a X-Linked Intellectual Developmental Disorders
Child terms with annotated genes: Arts syndrome (2); Borjeson-Forssman-Lehmann syndrome (1); Armfield syndrome (1); Renpenning syndrome (1); syndromic X-linked intellectual disability Lubs type (1); syndromic X-linked intellectual disability 5 (2); MEHMO syndrome (1); syndromic X-linked intellectual disability Snyder type (1); Prieto syndrome (1); syndromic X-linked intellectual disability Hedera type (2); syndromic X-linked intellectual disability Najm type (1); syndromic X-linked intellectual disability Claes-Jensen type (3); syndromic X-linked intellectual disability type 10 (1); syndromic X-linked intellectual disability Turner type (1); syndromic X-linked intellectual disability Siderius type (1); Wilson-Turner syndrome (2); Wieacker-Wolff syndrome (1); corpus callosum agenesis-intellectual disability-coloboma-micrognathia syndrome (1); syndromic X-linked intellectual disability 34 (1); syndromic X-linked intellectual disability Nascimento type (1); syndromic X-linked intellectual disability 14 (1); syndromic X-linked intellectual disability Cabezas type (1); syndromic X-linked intellectual disability 94 (1); syndromic X-linked intellectual disability Raymond type (2); Christianson syndrome (9); syndromic X-linked intellectual disability Shashi type (2); X-linked intellectual disability-psychosis-macroorchidism syndrome (3); X-linked intellectual disability-cardiomegaly-congestive heart failure syndrome (1); deafness-intellectual disability, Martin-Probst type syndrome (1); female-restricted Wieacker-Wolff syndrome (1); syndromic X-linked intellectual disability Pilorge type (1); syndromic X-linked intellectual developmental disorder Bain type (1); X-linked neurodevelopmental disorder with poor or absent speech and behavioral abnormalities (1); syndromic X-linked intellectual developmental disorder, Snijders Blok type (2); syndromic X-linked mental retardation 35 (1); syndromic X-linked mental retardation Hough type (1); Billuart-type X-linked syndromic intellectual developmental disorder (1); X-linked intellectual disability-hypotonic facies syndrome-1 (2); X-linked intellectual developmental disorder 109 (1); syndromic X-linked intellectual disorder Lujan-Fryns-type (1); X-linked mental retardation Gustavson type (1); Basilicata-Akhtar syndrome (1); Van Esch-O'Driscoll syndrome (1); Paganini-Miozzo syndrome (1); X-linked intellectual developmental disorder 108 (2); Mullegama-Klein-Martinez syndrome (2); female-restricted syndromic X-linked intellectual disability 99 (1); Tonne-Kalscheuer syndrome (1); X-linked intellectual disability-short stature-overweight syndrome (1); Raynaud-Claes syndrome (1); Stocco Dos Santos type X-linked intellectual disability (1); Partington syndrome (1); X-linked Aarskog syndrome (1); X-Linked Intellectual Developmental Disorder 110 (1); syndromic X-linked intellectual disability 33 (1); INTELLECTUAL DEVELOPMENTAL DISORDER, X-LINKED, SYNDROMIC, HACKMANN-DI DONATO TYPE (1); syndromic X-linked intellectual developmental disorder 37 (1); X-Linked Intellectual Developmental Disorder 113 (1); X-Linked Intellectual Developmental Disorder 112 (1)
Evidence codes: IAGP association of genotype and phenotype; ISS sequence or structural similarity

Genes annotated directly (6):
- AP1S2 (adaptor related protein complex 1 subunit sigma 2): IAGP from ClinVar
- ARX (aristaless related homeobox): ISS from MouseDO
- CASK (calcium/calmodulin dependent serine protein kinase): IAGP from ClinVar PMID:22452838
- DDX3X (DEAD-box helicase 3 X-linked): IAGP from ClinVar PMID:25741868
- KDM5C (lysine demethylase 5C): IAGP from ClinVar PMID:28492532
- RAB39B (RAB39B, member RAS oncogene family): ISS from MouseDO

Further genes annotated to more specific terms (63):
- AFF2 (ALF transcription elongation factor 2)
- ATP6AP2 (ATPase H+ transporting accessory protein 2)
- ATRX (ATRX chromatin remodeler)
- CDKL5 (cyclin dependent kinase like 5)
- CLCN4 (Cl-/H+ antiporter 4)
- CLIC2 (CLIC family member 2)
- CNKSR2 (connector enhancer of kinase suppressor of Ras 2)
- CSTF2 (cleavage stimulation factor subunit 2)
- CTCF (CCCTC-binding factor)
- CUL4B (cullin 4B)
- EIF2S3 (eukaryotic translation initiation factor 2 subunit gamma)
- FAM50A (family with sequence similarity 50 member A)
- FGD1 (FYVE, RhoGEF and PH domain containing 1)
- FGF13 (fibroblast growth factor 13)
- GLRA2 (glycine receptor alpha 2)
- GRIA3 (glutamate ionotropic receptor AMPA type subunit 3)
- HDAC8 (histone deacetylase 8)
- HIVEP2 (HIVEP zinc finger 2)
- HNRNPH2 (heterogeneous nuclear ribonucleoprotein H2)
- HS6ST2 (heparan sulfate 6-O-sulfotransferase 2)
- HSD17B10 (hydroxysteroid 17-beta dehydrogenase 10)
- HUWE1 (HECT, UBA and WWE domain containing E3 ubiquitin protein ligase 1)
- IGBP1 (immunoglobulin binding protein 1)
- IQSEC2 (IQ motif and Sec7 domain ArfGEF 2)
- KIF1A (kinesin family member 1A)
- LAS1L (LAS1 like ribosome biogenesis factor)
- MECP2 (methyl-CpG binding protein 2)
- MED12 (mediator complex subunit 12)
- MSL3 (MSL complex subunit 3)
- NKAP (NFKB activating protein)
- NONO (non-POU domain containing octamer binding)
- NPHP1 (nephrocystin 1)
- OPHN1 (oligophrenin 1)
- PHF6 (PHD finger protein 6)
- PHF8 (PHD finger protein 8)
- PITX2 (paired like homeodomain 2)
- POLA1 (DNA polymerase alpha 1, catalytic subunit)
- PQBP1 (polyglutamine binding protein 1)
- PRPS1 (phosphoribosyl pyrophosphate synthetase 1)
- RAB40AL (RAB40A like)
- RBMX (RNA binding motif protein X-linked)
- RLIM (ring finger protein, LIM domain interacting)
- RMND1 (required for meiotic nuclear division 1 homolog)
- RPL10 (ribosomal protein L10)
- SATB2 (SATB homeobox 2)
- SFTPA2 (surfactant protein A2)
- SHROOM4 (shroom family member 4)
- SLC9A6 (solute carrier family 9 member A6)
- SLC9A7 (solute carrier family 9 member A7)
- SMARCE1 (SWI/SNF related BAF chromatin remodeling complex subunit E1)
- SMS (spermine synthase)
- SPTAN1 (spectrin alpha, non-erythrocytic 1)
- STAG2 (STAG2 cohesin complex component)
- TAF1 (TATA-box binding protein associated factor 1)
- THOC2 (THO complex subunit 2)
- UBE2A (ubiquitin conjugating enzyme E2 A)
- UPF3B (UPF3B regulator of nonsense mediated mRNA decay)
- USP9X (ubiquitin specific peptidase 9 X-linked)
- WNK3 (WNK lysine deficient protein kinase 3)
- ZC4H2 (zinc finger C4H2-type containing)
- ZDHHC9 (zDHHC palmitoyltransferase 9)
- ZFX (zinc finger protein X-linked)
- ZMYM3 (zinc finger MYM-type containing 3)
